Organism: Xenopus tropicalis
Source: Alliance of Genome Resources disease annotations
Evidence codes: IEA electronic annotation

Associated genes (1):
- tbl1xr1 (transducin (beta)-like 1 X-linked receptor 1): implicated via orthology, IEA based on TBL1XR1 (Hsa)

Disease: autosomal dominant intellectual developmental disorder 41
An autosomal dominant intellectual developmental disorder that has material basis in an autosomal dominant mutation of the TBL1XR1 gene on chromosome 3q26.32.
Identifier: DOID:0070071
Synonyms: autosomal dominant mental retardation 41; autosomal dominant non-syndromic intellectual disability 41; INTELLECTUAL DISABILITY, AUTOSOMAL DOMINANT 41; MRD41
Parent terms: is a autosomal dominant intellectual developmental disorder
